# positive regulation of collateral sprouting

Organism: Bos taurus
Source: Gene Ontology annotations
Aspect: biological process
Evidence codes: IEA electronic annotation

Any process that activates or increases the frequency, rate or extent of collateral sprouting.

Genes annotated directly (2):
- EFNA5 (ephrin A5): involved in, IEA
- SEMA4D (semaphorin 4D): involved in, IEA

Identifier: GO:0048672
Synonyms: up regulation of collateral sprouting; up-regulation of collateral sprouting; upregulation of collateral sprouting
Parent terms: is a positive regulation of cell growth; is a positive regulation of developmental growth; is a regulation of collateral sprouting; is a positive regulation of axonogenesis
Regulates: positively regulates collateral sprouting
